Organism: Homo sapiens
Source: ChEA3 tissue library, prostate
Content: genes co-expressed with the factor in samples of this tissue

Co-expressed genes (300):
RP11-561N12.2, ZNF98, ANKRD26P1, ZNF729, GRM8, ZNF728, SMC1B, SSX3, ZNF723, GUCY1A2, SSX2B, SSX2, RP13-492C18.2, AC010091.1, RP11-402P6.15, GABRA1, FAM111B, SGCZ, TPTE, RP3-422G23.4, PON1, RP11-746P2.3, ZNF730, VIL1, SMPDL3A,
AC005307.3, BNIP3P30, EPHA3, ZNF492, ALDH3A2, GABRB2, ZNF681, IQSEC2, ZFP62, RBMY1A1, CCND1, SLITRK6, GUCY2D, ZNF727, VN1R110P, PRSS41, NEDD8-MDP1, KRR1, TMT1A, TDRD9, PEG10, CGB2, NUCKS1, RP4-725G10.4, EIF4B,
RGS2, SSX9P, RP11-1E11.1, AF277315.13, WDR72, CSRNP2, HNF4G, PTMAP5, BMP6P1, TMT1B, CDKN1B, SUDS3, RP11-407N17.3, RALGPS2, RP11-529P9.1, CHRM2, MAGEA4, GXYLT1P3, RP11-603B24.1, RP11-270C12.3, ZBTB41, DDX43P3, CEP97, APLN, NUDT21,
SSX6P, CLRN3, H3C12, RIBC2, GAS2, C2CD5, AVPR1A, DPEP3, PAPSS1, JPH3, ZNF92, ZBTB10, PGGT1B, SV2A, CTAG1B, RP13-16H11.9, CTAG1A, KCNMB4, GPR37, CBX5, WDR17, GABRB1, AGGF1P10, GRIN2D, ZNF678,
SEPTIN14P12, PCDH20, HBE1, A1CF, ZNF736, NLGN1, NUP133, MAGEC2, YBX2, RP11-187C18.3, IGLVI-56, VN1R85P, DPPA5, DDX53, TM4SF5, DSEL, THAP5, SLAIN1, RP11-462L8.2, ZNF107, ZNF253, RBM8A, CTAG2, MAGEL2, ZNF849P,
TPR, FAM20B, MAGEB2, C5, SEMA6A, ABRACL, PCDHA13, IRX5, LIG1, CYP51A1, SLC38A4, NKX2-5, CTD-3187F8.6, NXF2, GFY, SRRM3, ZNF716, IGLVV-58, KRAS, RP11-111F16.2, VN1R87P, RRAGD, ASB9, AMER3, CILP2,
CPN1, NEMP1, APPL1, REPS1, RP11-1217F2.22, PXMP2, KNOP1P5, NDUFA5, SMIM24, ZNF595, TOMM20, ZGRF1, VWA5B2, ATP6V1A, ACBD5, DNAJC22, DBX2, VGF, TMPO, SCYL2, RPL35P2, PCDHB8, FOXO1B, NUP107, SLC47A1P1,
ELOVL6, HGF, PBLD, TRIM36, GXYLT1P6, AHCTF1, RIMS1, ELMOD2, ALDH5A1, POU4F2, SOCS2P2, ARL1, RPL36A-HNRNPH2, ZDHHC2, KIFAP3, ZFP37, MZT1, TMCO1, NHSL1, CGN, FRG1DP, XXBAC-BCX105D18.9, PAN2, RP11-432B6.3, MLLT10P1,
CDC40, RBMY1B, PRSS21, BOLA3P3, MUC13, OSBPL8, NUF2, TOPORS, AKAP9, HNF1A, ZNF724, TBC1D3JP, IGLVIV-59, ZNF43, YOD1, RAD51AP1, AC104073.1, CCKBR, ZNF100, RP11-632C17__A.1, ALG10B, KIF21A, SMU1, RP11-630I5.1, LL22NC03-30E12.13,
RP11-22B23.1, NPM2, CCDC77, ZNF789, SPINK1, NDUFS1, NEK2, AP1AR, SNAP91, CITED2, HNRNPA1, PEX1, CD2AP, FOXD4, SLC30A9, ZNF680, CAND1, AC255093.1, AC255093.2, ZNF93, HSPB1, TNNI3, KNTC1, PCDHB2, RP11-514P8.7,
SVIP, PLA2G3, RP11-108B14.4, ELAPOR2, DDX12P, TCF15, FEM1AP1, AC107983.4, RSL24D1P3, ASPM, TRAM1L1, LMBR1, RPAP3, SNX4, CYCSP41, KHDRBS2, TRIM24, SINHCAF, GTF2I, IRX3, NCR3LG1, EZHIP, GLYATL1, PCDHB17P, RPL12P1,
FEM1AP2, DCAF12L2, RBMY2EP, CBLL1, PPY2P, CDK14, CCSAP, AC090498.1, MAGOHB, MINDY4, CREBL2, U2SURP, RP11-439L8.2, DOK6, RP11-763B22.7, MEIOB, AC004381.6, RP1-142F18.2, ACADM, ALDH6A1, RO60, SPDYC, ADGRB1, FIGNL1, ATXN7L3B

Transcription factor: ZNF676 (zinc finger protein 676)
